Gene list: lateral element
Species: Homo sapiens
Database: Harmonizome dataset COMPARTMENTS Text-mining Protein Localization Evidence Scores
Description: A proteinaceous core found between sister chromatids during meiotic prophase. (Gene Ontology, GO_0000800)
Set type: cellular component
Association: protein-cellular component associations from automated text-mining of biomedical literature
Measurement: association by text-mining

Genes (70):
- SYCP3 (synaptonemal complex protein 3)
- FUT3 (fucosyltransferase 3 (Lewis blood group))
- STAG3 (STAG3 cohesin complex component)
- SYCP2 (synaptonemal complex protein 2)
- SYCP1 (synaptonemal complex protein 1)
- SMC1B (structural maintenance of chromosomes 1B)
- SMC3 (structural maintenance of chromosomes 3)
- RAD51 (RAD51 recombinase)
- SYCE2 (synaptonemal complex central element protein 2)
- SPO11 (SPO11 initiator of meiotic double strand breaks)
- RAD21 (RAD21 cohesin complex component)
- MLH1 (mutL homolog 1)
- SYCE1 (synaptonemal complex central element protein 1)
- HORMAD1 (HORMA domain containing 1)
- DMC1 (DNA meiotic recombinase 1)
- MSH4 (mutS homolog 4)
- TEX11 (testis expressed 11)
- ATR (ATR checkpoint kinase)
- TSGA10 (testis specific 10)
- HFM1 (helicase for meiosis 1)
- SMC1A (structural maintenance of chromosomes 1A)
- RAD50 (RAD50 double strand break repair protein)
- TEX12 (testis expressed 12)
- PDCL2 (phosducin like 2)
- H2AX (H2A.X variant histone)
- ATM (ATM serine/threonine kinase)
- MND1 (meiotic nuclear divisions 1)
- BEGAIN (brain enriched guanylate kinase associated)
- P3H4 (prolyl 3-hydroxylase family member 4 (inactive))
- DIDO1 (death inducer-obliterator 1)
- RAI1 (retinoic acid induced 1)
- TRIP13 (thyroid hormone receptor interactor 13)
- MAU2 (MAU2 sister chromatid cohesion factor)
- OPLAH (5-oxoprolinase, ATP-hydrolysing)
- BRCA1 (BRCA1 DNA repair associated)
- SKIC8 (SKI8 subunit of superkiller complex)
- UBR2 (ubiquitin protein ligase E3 component n-recognin 2)
- SETX (senataxin)
- UBE2B (ubiquitin conjugating enzyme E2 B)
- PAX9 (paired box 9)
- MLH3 (mutL homolog 3)
- MRE11 (MRE11 double strand break repair nuclease)
- STRA8 (stimulated by retinoic acid 8)
- TSPAN10 (tetraspanin 10)
- PDS5B (PDS5 cohesin associated factor B)
- SMC2 (structural maintenance of chromosomes 2)
- DAZL (deleted in azoospermia like)
- SCIN (scinderin)
- MSH3 (mutS homolog 3)
- STXBP3 (syntaxin binding protein 3)
- GGA1 (golgi associated, gamma adaptin ear containing, ARF binding protein 1)
- ESCO2 (establishment of sister chromatid cohesion N-acetyltransferase 2)
- CTBP2 (C-terminal binding protein 2)
- BRCA2 (BRCA2 DNA repair associated)
- SUN1 (Sad1 and UNC84 domain containing 1)
- TMEM11 (transmembrane protein 11)
- PTGDR (prostaglandin D2 receptor)
- CALB1 (calbindin 1)
- PMS2 (PMS1 homolog 2, mismatch repair system component)
- NIPBL (NIPBL cohesin loading factor)
- PANX1 (pannexin 1)
- DLG3 (discs large MAGUK scaffold protein 3)
- MSX1 (msh homeobox 1)
- CFD (complement factor D)
- SKAP2 (src kinase associated phosphoprotein 2)
- MSX2 (msh homeobox 2)
- PLK2 (polo like kinase 2)
- FBXW7 (F-box and WD repeat domain containing 7)
- CDC7 (cell division cycle 7)
- TPO (thyroid peroxidase)
